# ABC-type maltose transporter activity

Organism: Escherichia coli K-12
Source: Gene Ontology annotations
Aspect: molecular function
Evidence codes: EXP inferred from experiment; IBA biological aspect of ancestor; IDA direct assay; IEA electronic annotation

Enables the transfer of a solute or solutes from one side of a membrane to the other according to the reaction: ATP + H2O + maltose(out) = ADP + phosphate + maltose(in).

Genes annotated directly (3):
- malG (maltose ABC transporter membrane subunit MalG): enables, IDA PMID:2026607; IBA
- malF (maltose ABC transporter membrane subunit MalF): enables, IDA PMID:2026607; IBA
- malK (maltose ABC transporter ATP binding subunit): enables, IDA PMID:2026607; EXP PMID:2155217; IEA; IBA

Complexes and other annotated entities (1):
- Maltose ABC transporter complex: enables, IDA PMID:2026607

Identifier: GO:0015423
Synonyms: ABC-type maltose transporter; maltose ABC transporter
Parent terms: is a maltose transmembrane transporter activity; is a ABC-type oligosaccharide transporter activity
